# glutamyl-tRNA(Gln) amidotransferase complex

Organism: Saccharomyces cerevisiae S288C
Source: Gene Ontology annotations
Aspect: cellular component
Evidence codes: IBA biological aspect of ancestor; IDA direct assay; IEA electronic annotation; IPI physical interaction

A protein complex that possesses glutamyl-tRNA(Gln) amidotransferase activity, and therefore creates Gln-tRNA by amidating Glu-tRNA; usually composed of 3 subunits: A, B, and C. Note that the C subunit may not be required in all organisms.

Genes annotated directly (3):
- GTF1 (glutamyl-tRNA(Gln) amidotransferase subunit F): part of, IDA PMID:19417106; IPI PMID:19417106; IEA
- HER2 (glutamyl-tRNA(Gln) amidotransferase subunit HER2): part of, IDA PMID:19417106; IPI PMID:19417106; IEA; IBA
- PET112 (glutamyl-tRNA(Gln) amidotransferase subunit PET112): part of, IDA PMID:19417106; IPI PMID:19417106; IBA; IEA

Identifier: GO:0030956
Parent terms: is a intracellular protein-containing complex; is a catalytic complex
